Set: GOCC_ENDOPLASMIC_RETICULUM_GOLGI_INTERMEDIATE_COMPARTMENT_MEMBRANE
Species: Mus musculus
Database: MSigDB 2026.2.Mm, GO cellular component
Description: endoplasmic reticulum-Golgi intermediate compartment membrane
Exact source: GO:0033116

Members (59):
- Gorasp1 (golgi reassembly stacking protein 1)
- Tmed9 (transmembrane p24 trafficking protein 9)
- Zdhhc20 (zinc finger, DHHC domain containing 20)
- Ergic2 (ERGIC and golgi 2)
- Tmem199
- Stx5a (syntaxin 5A)
- Kdelr1 (KDEL (Lys-Asp-Glu-Leu) endoplasmic reticulum protein retention receptor 1)
- Slc35c2
- Vmp1 (vacuole membrane protein 1)
- Lman1 (lectin, mannose-binding, 1)
- Sppl3 (signal peptide peptidase 3)
- Lamp5 (lysosomal-associated membrane protein family, member 5)
- Nat8f3 (N-acetyltransferase 8 (GCN5-related) family member 3)
- Ergic3 (ERGIC and golgi 3)
- Sec22b (SEC22 homolog B, vesicle trafficking protein)
- Stx17 (syntaxin 17)
- Nat8 (N-acetyltransferase 8 (GCN5-related))
- Tmed5 (transmembrane p24 trafficking protein 5)
- Nat8f1 (N-acetyltransferase 8 (GCN5-related) family member 1)
- Golga2 (golgin A2)
- Tmed1 (transmembrane p24 trafficking protein 1)
- Tm6sf2 (transmembrane 6 superfamily member 2)
- Cln8 (CLN8 transmembrane ER and ERGIC protein)
- Prrg4 (proline rich Gla (G-carboxyglutamic acid) 4 (transmembrane))
- Bcap31 (B cell receptor associated protein 31)
- Tmed2 (transmembrane p24 trafficking protein 2)
- Surf4 (surfeit gene 4)
- Osbpl10 (oxysterol binding protein-like 10)
- Tmed10 (transmembrane p24 trafficking protein 10)
- Piezo1 (piezo-type mechanosensitive ion channel component 1)
- Rab2a (RAB2A, member RAS oncogene family)
- Copz2 (coatomer protein complex, subunit zeta 2)
- Trip11 (thyroid hormone receptor interactor 11)
- Plpp3 (phospholipid phosphatase 3)
- Whamm (WAS protein homolog associated with actin, golgi membranes and microtubules)
- Lman1l (lectin, mannose-binding 1 like)
- Aspscr1 (ASPSCR1 tether for SLC2A4, UBX domain containing)
- Tmed3 (transmembrane p24 trafficking protein 3)
- Osbpl9 (oxysterol binding protein-like 9)
- Vps13b (vacuolar protein sorting 13B)
- Atp6ap1l (ATPase, H+ transporting, lysosomal accessory protein 1-like)
- Nat8f4 (N-acetyltransferase 8 (GCN5-related) family member 4)
- Mgat4d (MGAT4 family, member D)
- Ergic1 (endoplasmic reticulum-golgi intermediate compartment 1)
- Azin2 (antizyme inhibitor 2)
- Nat8f2 (N-acetyltransferase 8 (GCN5-related) family member 2)
- Mppe1 (metallophosphoesterase 1)
- Nat8f5 (N-acetyltransferase 8 (GCN5-related) family member 5)
- Sting1 (stimulator of interferon response cGAMP interactor 1)
- Vma21 (VMA21 vacuolar H+-ATPase homolog (S. cerevisiae))
- Mcfd2 (multiple coagulation factor deficiency 2)
- Atp6ap1 (ATPase, H+ transporting, lysosomal accessory protein 1)
- Yif1b (Yip1 interacting factor homolog B (S. cerevisiae))
- Robo1 (roundabout guidance receptor 1)
- Dcstamp (dendrocyte expressed seven transmembrane protein)
- Yif1a (Yip1 interacting factor homolog A (S. cerevisiae))
- Rab43 (RAB43, member RAS oncogene family)
- Tmed7 (transmembrane p24 trafficking protein 7)
- Nat8f7 (N-acetyltransferase 8 (GCN5-related) family member 7)
